Phenotype: gut granule birefringence misplaced
Species: Caenorhabditis elegans
Database: WormBase phenotype annotations
Description: The birefringent inclusions typically found in the intestinal cytoplasm accumulate extracellularly in the intestinal lumen.
Identifier: WBPhenotype:0000364
Parent terms: is a gut granule morphology variant

Genes whose perturbation gives this phenotype (15):
- apb-3 (AP-3 complex subunit beta): (allele) WBPaper00025094
- apm-3 (MHD domain-containing protein): (allele) WBPaper00025094
- cdc-25.2 (M-phase inducer phosphatase;M-phase inducer phosphatase cdc-25.2): (allele) WB:WBVar00145383
- div-1 (DNA polymerase alpha subunit B): (allele) WB:WBVar00145359
- emb-22: (allele) WB:WBVar00145370
- emb-23: (allele) WB:WBVar00145375
- emb-28: (allele) WB:WBVar00145382
- emb-5 (Suppressor of Ty 6 homolog): (allele) WB:WBVar00087768
- glo-1 (Ras-related protein Rab): (allele) WBPaper00025094
- glo-2 (Biogenesis of lysosome-related organelles complex 1 subunit 6;Biogenesis of lysosome-related organelles complex 1 subunit 7): (allele) WBPaper00025094
- glo-3 (Gut granule LOss): (allele) WBPaper00025094; (allele) WBPaper00032168
- glo-4 (X-linked retinitis pigmentosa GTPase regulator homolog): (allele) WBPaper00025094
- glp-1 (glp-1/Notch intracellular domain): (allele) WB:WBVar00145388
- pad-1 (Protein pad-1): (RNAi) WBPaper00004319
- pkc-3 (Protein kinase C-like 3): (RNAi) WBPaper00003228
